Organism: Homo sapiens
Source: Gene Ontology annotations
Aspect: biological process
Evidence codes: IDA direct assay; IEA electronic annotation; IMP mutant phenotype; ISS sequence or structural similarity

Genes annotated directly (7):
- CCL21 (C-C motif chemokine ligand 21): involved in, ISS
- RAMP1 (receptor activity modifying protein 1): involved in, IDA (has input CALCRL) PMID:9620797
- IGF1 (insulin like growth factor 1): involved in, IMP (part of articular chondrocyte) PMID:9564845
- IL33 (interleukin 33): acts upstream of or within, ISS (occurs in bone marrow macrophage; has input CD80; occurs in bone marrow macrophage; has input CD86)
- PLCB1 (phospholipase C beta 1): involved in, ISS (has input CD24); IEA
- CHP1 (calcineurin like EF-hand protein 1): involved in, ISS
- CCL19 (C-C motif chemokine ligand 19): involved in, ISS

Further genes annotated to more specific terms (7):
- ABCA2 (ATP binding cassette subfamily A member 2)
- CTNNB1 (catenin beta 1)
- PXYLP1 (2-phosphoxylose phosphatase 1)
- RECK (reversion inducing cysteine rich protein with kazal motifs)
- SLC2A10 (solute carrier family 2 member 10)
- SOAT1 (sterol O-acyltransferase 1)
- TCF7L2 (transcription factor 7 like 2)

GO term: positive regulation of glycoprotein biosynthetic process
Any process that increases the rate, frequency, or extent of the chemical reactions and pathways resulting in the formation of a glycoprotein, a protein that contains covalently bound glycose (i.e. monosaccharide) residues; the glycose occurs most commonly as oligosaccharide or fairly small polysaccharide but occasionally as monosaccharide.
Identifier: GO:0010560
Parent terms: is a positive regulation of macromolecule biosynthetic process; is a regulation of glycoprotein biosynthetic process; is a positive regulation of glycoprotein metabolic process
Regulates: positively regulates glycoprotein biosynthetic process
Child terms with annotated genes: positive regulation of amyloid precursor protein biosynthetic process (3); positive regulation of proteoglycan biosynthetic process (4); positive regulation of protein O-linked glycosylation (3)
